Organism: Homo sapiens
Source: Enrichr library Cancer Cell Line Encyclopedia
Set type: genes highly expressed in a cancer cell line relative to other lines
Resource: https://portals.broadinstitute.org/ccle/home

Genes (124):
ADAMTSL3, ADRA1B, ANGPTL4, AP2B1, ASCC1, AZIN2, BMP5, C11orf71, C19orf73, CAVIN2, CBLN3, CDH4, CFLAR-AS1, CHRNB1, CIAO2B, CITED4, CNKSR2, COL4A3, CPS1, CPS1-IT1, CT62, CYP24A1, CYP26B1, CYP27B1, DQX1,
DRC10, DUSP19, DYNC1H1, EXOSC6, F2RL2, FBXL9P, FBXO27, FGA, FGB, FGF11, FGG, FKBP10, FLJ45513, FOXC2, FOXL1, FXYD1, FXYD7, GPR135, GPR37, GTSE1-DT, GUCY1A2, GYS2, H2BC1, HELZ2, ITGA10,
KIAA0319, KIAA0586, KLRC3, LANCL1, LGSN, LOC100128511, LOC100144602, LOC100287558, LOC100288432, LOC100302650, LOC100505601, LOC100505908, LOC100505942, LOC100506057, LOC100506082, LOC100506125, LOC100506421, LOC100506870, LOC100506941, LOC100507475, LOC100507547, LOC144486, LOC284751, LOC401052, LOC541472,
MBLAC1, MIA2, MT4, MYOCD, NAGS, NEGR1, NIT1, NOL3, NPLOC4, NR2E3, PARD6A, PCDHA6, PCDHB6, PCDHGA1, PDE1A, PGBDF, PLLP, POU5F1P3, PPOX, PRRT1, PSORS1C1, PTP4A1, PXDNL, RHOV, RSPO3,
RSPRY1, SMOC1, SPG7, SPX, STK31, SUN3, SYCE1L, SYCE3, TBX18, THSD7A, TK2, TLE6, TMEM121, TMEM169, TMEM170A, TOMM40L, TRIM46, TRPC4, TUBG1, UPK1A, URB1-DT, ZFY, ZFYVE19, ZKSCAN3

Gene set: NCIH2030 LUNG
